# chr13 21396578 21445240

Organism: Mus musculus
Source: miEAA, miRBase Cluster precursor

microRNAs (2):
mmu-mir-1896, mmu-mir-6942
